# HMX1 (H6 family homeobox 1)

Organism: Homo sapiens
Source: ChEA3 tissue library, breast
Content: genes co-expressed with the factor in samples of this tissue

Co-expressed genes (300):
CTB-147C22.3 VCX3B VCX3A VCX2 GAGE12F GAGE12G VCX GAGE1 PXMP4 C11orf52 P2RX2 VSIG10L SOWAHA ST14 GAGE12J CDH10 GAGE2A MAGEC2 HOXC10 CSAG2 ZNF812P QPRT PIP PACSIN1 CT45A3
LOC440461 KAZALD1 HELT FOXRED1 AOC1 RP3-406C18.2 RAP2CP1 EFNA3 SSX2 VIPR1 CANT1 PGC TMEM184A WWC3 SRPRA ERVV-2 SMR3A CAMK2N2 PRPF19 SLC29A2 TRPV6 B4GAT1 GSE1 ARID3C RP11-259P6.3
ABCC6P1 TMEM132A TMEM139 RPL7P46 VPS26B VSIG8 TKFC ELF5 XG NCBP2 PLA2G4F GGCT LARGE2 ACOT1 PRKAG1 RTP1 ALDH3B2 EPOP TM7SF2 VPS37C ARRDC1 PACSIN3 POLR2H ACOT4 PPFIA3
SEMG1 TMBIM6 MRPL49 GRAMD2A KCND1 STT3A SUOX HOXC11 DVL3 OSBP LSG1 SLC52A3 CNOT12 AIFM3 MACROD1 DNAJC14 PADI3 TMEM109 TMT1A CKMT1B CLIC3 FIBCD1 TIMM17B GPRC5C CS
PPIP5K1 NKX2-2 TP53I11 GINS2 OLIG2 E2F1 DAGLA B3GAT3 DERA RP5-1028K7.3 GPR137 RAB1B PA2G4 ACOT6 CFAP73 DHTKD1 SSX4 SSX4B NXPH4 PCYOX1L PEX6 NCAPD3 GAGE2E SYVN1 CKMT1A
OR6C70 FAM110A KRT223P RAB5B MEN1 DNAJB11 ADCY6 CHRM4 PAGE4 CORO1B WNT8B NAXD ZBTB42 WDR55 SPINT1 CELSR3 RAB5C BAHD1 CRYBG2 REEP6 ACOT2 SP6 PFDN6 PLCE1P1 GOLGA2P7
PRLR SLC61A1 RP11-159J3.1 AC145212.1 ZNF80 P2RY6 GRIN1 MPP2 DLX3 NDN RNF26 PCDHB17P TMEM265 INTS5 TUT1 NLGN4X SNCB EIF4G1 TP53I3 MTHFSD TNFSF13 RP11-680E19.2 ALPG CYP2S1 KREMEN2
GGT6 VGLL1 FAM90A25P RP11-12D5.2 SLC39A2 RP11-79L9.2 RP11-80I15.1 NPRL2 CLDND2 CICP8 RAD21L1 ACVR1B RP11-678D18.1 MTCO1P49 ASS1P11 RP11-48B3.2 RNF208 ZNF123P RP11-622C24.1 OR52B3P RP11-572H4.1 YBX2 CTC-457E21.7 MTND2P7 CTD-2057J6.1
COPS5P1 RP11-63E5.1 RP11-655M14.14 KCNK2 IQANK1 OR2F2 AC073143.1 RP11-577N1.2 NXF2 RP11-413E6.2 RP11-434J24.2 RP11-83M16.1 GATA5 CPAMD8 NENFP1 HNRNPABP1 RP3-378P9.1 RP11-14C10.2 PYGO2 RP4-765C7.2 NECTIN4 OR4K1 JKAMPP1 SRSF9 AC139712.2
PHB1P17 SIGLECL1 RP11-266I3.9 RPS6P12 OR4A11P GAL3ST3 RP11-540B6.2 AF241726.2 TRPC5 FAM90A8 OR10S1 ODAD3 WNT10B CTD-2355J17.2 LDLRAD1 RP11-366M4.17 NFRKB MYG1 TEX13C ARL13A RBP2 RP11-170N16.1 RP11-598O8.1 TMEM54 RP11-114M5.3
MCCC1 AARS1 CINP ZFPL1 IGHVII-65-1 RP11-123C5.5 ZNF613 POU3F4 WFDC1 RPL35AP EPO SOD1P2 C2CD2L TIGD6 LRRC26 RCOR2 AVPR1B ESPL1 FOXO6 KCNC3 PARL NR2F6 AC006133.7 RHOT1 VPS33A
TEX38 DHRS13 SLC22A23 MRPL2 RP11-19P22.7 TCP10L TMX2 NT5CP2 TCP10L2 EIF4A2P5 RP11-748L13.2 ACTRT2 RP3-380C13.2 SGTA SPTBN2 CH507-236L23.4 LLNLR-271C9.1 TRPT1 RPL35AP3 BNIPL RPL36P4 CHST14 MUC1 CHCHD2 PRSS54
